GO term: positive regulation of type 2 mitophagy
Species: Macaca mulatta
Database: Gene Ontology annotations
Description: Any process that activates or increases the frequency, rate or extent of type 2 mitophagy.
Identifier: GO:1905091
Synonyms: positive regulation of Park2-mediated stimulation of mitophagy in response to mitochondrial depolarization; positive regulation of parkin-mediated stimulation of mitophagy in response to mitochondrial depolarization; positive regulation of PRKN-mediated stimulation of mitophagy in response to mitochondrial depolarization
Parent terms: is a positive regulation of mitophagy; is a regulation of type 2 mitophagy
Regulates: positively regulates type 2 mitophagy
Aspect: biological process
Evidence codes: IEA electronic annotation

Genes annotated directly: involved in, IEA (8):
ATP5IF1, HDAC6, HK2, HUWE1, MUL1, PINK1, PRKN, TOMM7
